Set: MHC protein complex
Species: Homo sapiens
Database: Harmonizome dataset GO Cellular Component Annotations 2025
Description: A transmembrane protein complex composed of an MHC alpha chain and, in most cases, either an MHC class II beta chain or an invariant beta2-microglobin chain, and with or without a bound peptide, lipid, or polysaccharide antigen. (Gene Ontology, GO_0042611)
Link: http://amigo.geneontology.org/amigo/term/GO:0042611
Set type: cellular component
Association: gene-cellular component associations from curated gene annotations
Measurement: association by literature curation

Genes (21):
- B2M (beta-2-microglobulin)
- CD74 (CD74 molecule)
- HFE (homeostatic iron regulator)
- HLA-A (major histocompatibility complex, class I, A)
- HLA-B (major histocompatibility complex, class I, B)
- HLA-C (major histocompatibility complex, class I, C)
- HLA-DMA (major histocompatibility complex, class II, DM alpha)
- HLA-DMB (major histocompatibility complex, class II, DM beta)
- HLA-DOA (major histocompatibility complex, class II, DO alpha)
- HLA-DOB (major histocompatibility complex, class II, DO beta)
- HLA-DPA1 (major histocompatibility complex, class II, DP alpha 1)
- HLA-DQA1 (major histocompatibility complex, class II, DQ alpha 1)
- HLA-DQA2 (major histocompatibility complex, class II, DQ alpha 2)
- HLA-DQB2 (major histocompatibility complex, class II, DQ beta 2)
- HLA-DRA (major histocompatibility complex, class II, DR alpha)
- HLA-DRB1 (major histocompatibility complex, class II, DR beta 1)
- HLA-DRB3 (major histocompatibility complex, class II, DR beta 3)
- HLA-DRB4 (major histocompatibility complex, class II, DR beta 4)
- HLA-DRB5 (major histocompatibility complex, class II, DR beta 5)
- HLA-E (major histocompatibility complex, class I, E)
- HLA-F (major histocompatibility complex, class I, F)
